# CD40LG+ T helper cell, Bile duct, Cholangiocarcinoma

Organism: Homo sapiens
Source: CellMarker 2.0
Tissue: Bile duct
Condition: Cholangiocarcinoma

Marker genes (9):
- CD3D (CD3 delta subunit of T-cell receptor complex): experiment (PMID 33841428)
- CD40LG (CD40 ligand): experiment (PMID 33841428)
- CD69 (CD69 molecule): experiment (PMID 33841428)
- GZMA (granzyme A): experiment (PMID 33841428)
- GZMH (granzyme H): experiment (PMID 33841428)
- GZMK (granzyme K): experiment (PMID 33841428)
- IFNG (interferon gamma): experiment (PMID 33841428)
- IL14R: experiment (PMID 33841428)
- PRF8: experiment (PMID 33841428)

Papers: PNOC Expressed by B Cells in Cholangiocarcinoma Was Survival Related and LAIR2 Could Be a T Cell Exhaustion Biomarker in Tumor Microenvironment: Characterization of Immune Microenvironment Combining Single-Cell and Bulk Sequencing Technology. Frontiers in immunology 2021 (PMID 33841428)
